# proton-transporting ATP synthase complex assembly

Organism: Schizosaccharomyces pombe
Source: Gene Ontology annotations
Aspect: biological process
Evidence codes: IEA electronic annotation

The aggregation, arrangement and bonding together of a proton-transporting ATP synthase (also known as F-type ATPase), a two-sector ATPase found in the inner membrane of mitochondria and chloroplasts, and in bacterial plasma membranes.

Genes annotated directly (1):
- atp12 (F1-ATPase chaperone Atp12): involved in, IEA

Further genes annotated to more specific terms (8):
atp10, atp11, atp23, fmc1, ina17, ina22, SPOM_SPAC1834.10C, SPOM_SPBC3H7.08C

Identifier: GO:0043461
Synonyms: F-type ATPase complex assembly
Parent terms: is a proton-transporting two-sector ATPase complex assembly
Child terms with annotated genes: mitochondrial proton-transporting ATP synthase complex assembly (9)
